Organism: Homo sapiens
Source: ChEA3 tissue library, heart
Content: genes co-expressed with the factor in samples of this tissue

Co-expressed genes (300):
NFATC3, BMS1P2, VDAC1P8, RP1-274L7.4, CCDC200, SHISAL2A, PARGP1, RP11-507M3.1, IQANK1, CASP8AP2, BMS1P4, BRI3BP, ANKRD20A3P, HLA-L, RCL1, ZNF518A, AC006116.20, IQCH, SLC24A4, RP11-81A22.5, ZNF718, RP11-177B4.1, AC002429.5, POLR1HASP, AC007040.11,
SLC71A3P, DGCR5, BMS1P17, RP11-295P9.13, KCNJ13, TIRAP, HMGN2P46, INSL6, UHRF2P1, ZNF550, DNAAF4, SUGT1, TPTE2P2, CC2D2B, RSU1P3, HAPSTR1, SRARP, RHEX, MRPS31P4, SCIMP, RP11-515E23.1, ATP6V0D2, NKAPP1, Z97634.3, ADAM20P1,
KRT18P60, GHRL, SUGT1P3, RP13-33H18.1, FAM135B, OR2C3, PDXDC1, DCP1A, MBL1P, AF011889.5, SDHAP1, ZFAT, GTF2IP7, RP5-1173I20.1, SCAMP1, HSD17B13, LASP1NB, ALG1L2, TRAF3IP3, BCORP1, PGCKA1, BPHL, UBXN8, RP11-18B3.2, PRIM2,
RP11-497H16.7, AC156455.2, MKRN3, FXYD2, TAS2R12P, LINC00674, RP11-345P4.6, ZNF839P1, GUCY2C, CD99P1, BMS1P7, RP11-848P1.9, RP11-574E24.3, BPIFB1, ZNF512, RP11-815J4.6, AC093642.5, YTHDF3, UBE2L2, NYAP2, RP11-206L10.8, ADAM20, CDR1, RP11-1277A3.2, CATSPERB,
ARHGEF38, AC092835.2, RP1-283E3.4, TPTE2P6, AC007283.4, AC004381.8, RP11-834C11.7, ANKRD20A5P, LRRC74BNL, SCN1A, AC009120.3, ACMSD, GPR79P, SRP54-AS1, RP11-27I1.4, RP11-466F5.6, RRN3P2, PLA2G4E, TAC4, HSD3BP5, RPL23AP32, PTPRVP, ZPR1P1, RP5-867C24.1, ATP6AP1L,
KRTAP5-11, TEX21P, RAB28P5, PA2G4P4, PRSS51, RPL23AP87, PDXDC2P, FAM153B, RP11-467J12.4, ACKR5, TAT, RPL23AP34, SPINK7, VPS11, CEP164P1, PARG, RPL23AP64, CCDC148, SENP8, GNRHR, RP11-50E11.2, UBE2Q2P1, RP11-553K23.2, SEPTIN14P19, RP11-353N4.5,
AC005752.10, AC130709.1, KIZ, PAX9, RP11-551L14.8, RCAN3, RP11-330M2.4, PGBD4P3, RP11-495P10.10, ENPP7P4, OR7E126P, OR2A1, RP11-303G3.6, PKD1L3, RP11-141C7.2, BBS12, RP11-382B18.5, AC027682.1, SLC44A3-AS1, TMED6, PPP1R42, RBBP4P2, ZNF883, BP-2171C21.2, GLUD1P3,
RP11-885B4.2, RP11-123K3.4, GOLGA8M, ANKRD18DP, UGT2B7, PIGBOS1, RP11-403I13.4, RP11-795F19.5, DPYS, SMURF2P1, RP11-472I20.5, ZC3H10, HCG27, AC000095.12, ANOS2P, CFAP47, CERS6, LGALS17A, C4BPA, SIGLEC11, AC016582.2, BMS1P22, ZBTB32, MEI4, PCBP2P1,
RPL23AP53, GLUD1P2, NLRP11, BMS1P3, RP11-84A14.6, NUDT3, STRIP1, RP11-506K19.1, OR5BK1P, AP002884.2, FAM91A1, ERLEC1P1, PPP1R2, FAM186A, AKR1C8, REP15, FAM91A3P, CTC-295J13.3, MISFA, XX-CR54.1, CCDC196, SCGB1A1, RP11-274B21.13, CTD-2547E10.6, KLRA1P,
RP4-614O4.11, RP11-184J23.2, RP11-113D6.10, OR52H2P, AGAP13P, ATP2C2, RPL23AP18, HSFY2, RP11-848G14.2, RP1, GS1-114I9.3, F11, RSU1P2, NBEAP1, RP11-407P15.1, CTD-2666L21.1, RPS21P4, MUC5B, PDZK1P1, PLGLB2, DEFB109B, LRRC37BP1, NR2E3, KRT13, AC025335.1,
CCDC179, C20orf204, RP11-204M4.2, DMBT1, RP11-213G2.1, WEE2, UGT1A6, LRTM3, RP11-100G15.12, RP11-697N18.3, FAM238A, AC144568.4, SYNJ2BP-COX16, XXBAC-BPG181B23.6, IFT38, INHCAP, RPSAP41, RP3-465N24.5, ACSM4, CYP2G1P, PFN1P3, FAM25A, AQP2, DRC11L, DEFB109D,
BMS1P21, RP11-6L6.2, SNX18P3, ZP3RP, HMGB1P35, XX-FW81066F1.2, HCG22, PPP1R2P1, SAA2-SAA4, SNX18P26, RP5-937E21.8, ULK4P3, PTCHD3P1, SAXO2, CTD-2285G11.1, UGT2A3, HNRNPA1P7, MIPEPP3, SLC16A6, SAA4, ALDH3B2, MT1DP, RP11-262H14.11, MRPL35P3, GJA9

Transcription factor: ZNF19 (zinc finger protein 19)
